removal
Homo sapiens, Harmonizome dataset GeneRIF Biological Term Annotations

Set type: biological term
Association: gene-biological term associations from literature-supported statements describing functions of genes
Measurement: association by literature curation

Genes (249):
KDM5A, FOLH1, PLAAT4, EGR1, DAPK1, MBL2, CXCL14, TERT, APOH, BAK1, CHD1L, GPX2, AKT1, COL1A1, COL18A1, NPC1, RNASE1, MUC16, NEIL1, PINK1, TAOK2, ABCG2, BNIP3, KLHL42, PLK1,
OAZ1, FCGR3A, CREBBP, UGT1A6, APOE, XPA, APOA1, DES, NCOR1, PARL, MAPK8, CA2, NRAS, YPEL3, PARP1, WT1, C9, TP53, LGALS7, TFRC, TXNRD2, KCNK1, SLC15A2, DRD3, LAMA5,
ABCG1, MDM4, CD300A, DCTN4, APOB, MGLL, RPS6KA1, LEPR, HTRA2, CASP3, CNR2, SUPV3L1, SOST, RELA, LRP1, LIPA, LTBP1, MAOB, TF, SPIN2A, CXCR4, SLBP, SLC4A1, PAEP, AURKB,
LGALS3, RAB8A, BRCA1, CAV1, FURIN, SCARB1, IL6, IGFBP6, INS, PLA2G2A, VIM, TRPC3, RUNX1, LGALS1, CD83, VCP, MCL1, MPO, KLRB1, CYP2A6, CYP2E1, APAF1, CHGA, PLAU, UNG,
PTGS2, CRP, MMP25, HLA-DRA, PSEN1, GRB7, ABCG4, BCAR1, NEDD9, SSBP1, ID1, CYP17A1, TGFB2, CTNNB1, SDC1, CST3, MGMT, RAB3D, PPP2R2A, ATP2A2, MAP2K1, HBB, VASP, FN3K, RSPO3,
AICDA, SOD1, NEIL3, ZAP70, CDH2, MDM2, TLR9, DIABLO, P2RX7, GABRR1, PGLYRP1, PLAUR, CDCA5, PTEN, APP, ERBB4, ADAM10, PSEN2, ESPL1, C1QC, DCN, MAP1LC3A, PCSK4, APCS, CASP8,
ABCC3, CUL3, FN1, ATR, SYK, NTHL1, ABCC5, F2R, S100A4, COL5A1, ACP5, ST3GAL1, HSPB8, PTK2B, CD209, OGA, CETP, DNM2, BRCA2, TRIM33, OGG1, BGN, ADORA2A, SMUG1, ISG15,
SPDL1, ADAM17, AXL, TNRC6A, BST2, BID, RFC1, TNFSF10, IL23A, ANXA4, IL13, KL, DCXR, ATP7B, TOP1, KATNB1, VEGFA, TYRO3, CFTR, ABCA1, ETS1, CTNNA1, CD3D, MDC1, PTGES,
RB1CC1, HTT, GFER, HPSE, LPL, TSG101, SLC4A4, LAMB1, CXCL8, HMGA2, PON1, APEX1, NCAM1, SLC12A2, SGO1, VDR, LAMC1, PIAS4, RAN, PLG, TDG, PLTP, IGFBP1, BUB1B, F8,
C5, KNL1, PRKN, MBNL1, MERTK, LILRA3, BAG3, NFKB1, LDLR, WWOX, CDH1, C3, RUNX1T1, PPARG, HSPA5, TTK, CDKN1A, LAMB2, PROM1, SCNN1G, VWF, ABCD1, MMP14, PTK2
